Organism: Sus scrofa
Source: Gene Ontology annotations
Aspect: molecular function
Evidence codes: IEA electronic annotation

Genes annotated directly (1):
- PDPK1: enables, IEA

GO term: 3-phosphoinositide-dependent protein kinase activity
Phosphatidylinositol-3-phosphate-dependent catalysis of the reaction: ATP + a protein = ADP + a phosphoprotein.
Identifier: GO:0004676
Synonyms: phosphatidylinositol-3-phosphate protein kinase activity
Parent terms: is a protein serine/threonine kinase activity
